Organism: Homo sapiens
Source: Harmonizome dataset COSMIC Cell Line Gene Mutation Profiles
Set type: cell line
Association: gene-cell line associations by mutation of gene in cell line
Measurement: gene mutation by data aggregation

Genes (210):
CREB1 UPF1 DDX46 MCTP2 PCLO TP53 RRH SLC44A3 RGS22 ACY3 IRX5 CSGALNACT2 TOP2B ACKR3 ARHGEF16 MET NUP210L ENSA OSGIN2 FMN2 C4A HEXD HRG MIOX HSPB9
NAB2 SCN10A USP21 TMED1 DISP1 COXFA4 GUCY2C ADGRV1 PLAAT4 KMT2A HYDIN MUC3A YEATS2 COL6A6 MCF2L2 VPS13B KRTAP5-7 SPIB CDKL4 TRIO XRN1 PCDHB8 SLC43A2 JMJD4 LRRC53
ALDH1A3 FEN1 KRABD3 MAMDC4 AQP5 TFPT UNC79 PCDHA2 PAPOLA SLC41A3 SETD2 DCC GNAS TSEN34 SLC1A2 MUC3B SWT1 PPP2R3C GLG1 OR6A2 GNE BPTF DYSF CCDC73 DPEP2
LRTM2 PCDHB10 ACACA ZNF697 METTL13 ARHGAP11B KRTAP5-10 SLC25A19 FRMD4B EHBP1 SWAP70 TDRD12 EPHA1 IGSF3 DDX53 NUCB1 KAT6B KIRREL3 CTRL JAK2 SLC12A4 SPAG6 RHOBTB2 SEMA4D TCHH
MAPRE3 KANK4 ITGA10 RHPN2 LAMA5 PSMA8 POLR1B CNTNAP1 VCL CALCOCO2 PTH2R ZNF518A HOXD4 TJP2 MYLIP CCNK PTAFR KCNT1 COL5A3 MXD3 HIVEP1 WWTR1 NALF2 PRKG2 POLQ
TEKT4 ACTG1 FRMPD2 CEP164 PKP3 ACE ZNF236 CCDC112 TLE6 MTUS1 ARHGEF11 PPARGC1A PTPRH KIAA1671 HLA-C GABRB3 CFAP45 TM9SF4 THBS1 C4B RSPH10B2 ZFYVE26 HLTF PPP3CA SEMA4B
RYR2 PRAG1 EEPD1 MUC4 RTKN CEP192 NOMO1 PLEKHA7 DNAH11 PRELP CCT8 BAP1 SLC52A3 PRRC2A CAPS2 TTN ZFYVE9 SYNPO GGT1 UQCR11 MLLT3 ZNF213 SLC28A3 ARHGAP31 MAP3K15
DOCK6 FLT4 TRAF3IP3 GMIP OR4M2 GNRH2 SRRM2 ZMYM2 EPHA6 FASTKD3 ABCB6 KIR3DL2 PPP1R3B BRF2 ABCA13 FMOD ABI1 USP35 KIF18B ZNF442 KRT14 TPSG1 OTUD7B ANOS1 LRRN3
PIP5K1A MIA2 OIT3 MCUB KIFC1 MYRIP SPAST RTF2 TTLL6 ANKRD39

Set: H2804
cell line derived from -666 (Catalogue of Somatic Mutations In Cancer)
